Breast_Wood10_416genes
Homo sapiens, GeneSigDB

Supplementary Table 3B: All significantly altered genes related to cell cycle (by ontology analysis) at fold-change > 1.2 vs control (n=308/686; z-score = 7.75).

Tissue: Breast
Study organism: Human
Platform: Affymetrix array (custom)
Source paper: PMID 20103679, ST3-B1

Genes (308):
AC013759.1, NUMA1, UHRF1, ATR, CCNT2, CKS1B, CABLES1, RCC2, MAP9, CDCA5, MYCBP2, NF1, KMT5A, CHEK1, FANCD2, NUSAP1, FOXN3, CNTRL, RAN, SPAG5, PSMA6, SIRT2, NIPBL, BUB3, ZNF830,
SH3BP4, PSMB3, PSMC5, NBN, BBS4, MDM2, TERF1, SIAH1, LZTS2, ZZEF1, ATM, STAG1, RECK, NCAPH, OSGIN2, SEPTIN9, ANAPC11, ERH, TUSC2, CDC45, RAD51, DMTF1, MPHOSPH6, TPD52L1, DDIT3,
SPC25, SMC3, KIF11, ANLN, LATS2, RBL1, RCC1, TUBB, MRE11, MFN2, PPM1G, CLSPN, FBXO5, PSMA5, ZWINT, PCNP, KLLN, PLEKHO1, BUB1, MRPL41, NDE1, S100A6, SEPTIN2, BUB1B, EGFR,
CDKN1C, HECTD3, HHEX, FH, CCND3, ASPM, RANBP1, BRCA2, CCND1, DSCC1, MKI67, MAD2L1, CDC34, PSME1, PRR5, STK11, GADD45B, PSMB6, BIRC5, NEK6, SKP1, SMC4, CKS2, PSMD4, CLASP2,
EPHB2, CDK6, CDKN2B, BAX, SASS6, JMY, FMN2, CDT1, LIN9, SPECC1L, MAPK1, CUZD1, SMPD3, SFN, NF2, BRIP1, RAD50, RABGAP1, VASH1, PRMT5, BTRC, ANAPC4, MUTYH, DMBT1, PAM,
MAPRE1, MPHOSPH9, PSMB2, CDCA2, FSD1, PSMC3, MCM3, ERCC6L, TUBE1, MAD1L1, NOTCH2, CEP55, HELLS, CYLD, CDC25C, CADM1, TARDBP, PDPN, RIF1, PBK, UBB, PTPN11, CDCA3, UHRF2, NEK1,
PSMD1, PPM1D, CHFR, NUF2, PTPRC, NME1, CKAP2, PSMD14, CCNE1, E2F1, PSME3, TAF1, PTCH1, CCNB3, CHAF1A, PSMD6, CCNB2, CAMK2B, CDC6, PSMB9, PSMC4, ARAP1, CDK2AP1, PPP6C, BORA,
PSMA1, MTSS1, NPRL2, LIG1, PSMA7, PARD3B, SUV39H2, ZWILCH, CUL3, CREBL2, JUNB, PRC1, IGF1, KAT2B, TFDP2, WWOX, HAUS1, KIF15, E2F2, EDN1, NEK2, PPP1CB, NOLC1, PCNT, RUNX3,
CDC20, NCAPG, MCM6, TRIM13, DDIAS, UBE2C, HASPIN, APPL1, SEPTIN4, TP53, SMARCB1, EML4, PML, RAD9A, PSMA2, PSMC1, EXO1, SMC2, AKAP8, MAPK6, PSMF1, E2F3, APBB1, SESN1, TENT4B,
CCNB1, KIF23, KIFC1, CDK1, DST, ERCC2, NPM1, PTTG1, NCAPH2, PSME2, HERC5, MAD2L2, FOXO4, PLPP5, PTEN, FZR1, TXNIP, MPHOSPH8, CDKN2A, TXNL4A, SPIN2B, SKP2, CADM4, CCNA1, DUSP1,
STAG2, FYRD1, KPNA2, TMEM8B, HBP1, NASP, AIM2, TIPIN, PDS5A, TCF7L2, RB1CC1, CCNF, RASSF2, BCAT1, STAT5B, CDKN1B, PPP5C, BRINP1, GTSE1, CDK7, XRN1, FOXC1, GADD45GIP1, SGO2, CDC16,
ARHGAP35, PTP4A1, MAP2K6, ARHGEF2, CALM1, GAS7, BCL6, CDK4, MADD, TACC3, E2F8, PSMB1, CSNK2A2, MCTS1, TXNL4B, DTYMK, CDK5, SEPTIN11, UBE2D1, LIG4, MLH3, BLM, CCNE2, HMG20B, GAS2L3,
PDS5B, RAD21, KATNA1, TFDP1, ILF3, ZNRD2, VWA5A, AC013461.1
